# lipoate synthase activity

Organism: Escherichia coli K-12
Source: Gene Ontology annotations
Aspect: molecular function
Evidence codes: IDA direct assay; IEA electronic annotation

Catalysis of the reaction: [[Fe-S] cluster scaffold protein carrying a second [4Fe-4S]2+ cluster] + N(6)-octanoyl-L-lysyl-[protein] + 2 oxidized [2Fe-2S]-[ferredoxin] + 2 S-adenosyl-L-methionine + 4 H+ = [[Fe-S] cluster scaffold protein] + N(6)-[(R)-dihydrolipoyl]-L-lysyl-[protein] + 4 Fe3+ + 2 hydrogen sulfide + 2 5'-deoxyadenosine + 2 L-methionine + 2 reduced [2Fe-2S]-[ferredoxin].

Genes annotated directly (1):
- lipA (lipoyl synthase): enables, IDA PMID:15157071; IDA PMID:29051382; IEA

Identifier: GO:0016992
Synonyms: lipoic acid synthase
Parent terms: is a sulfurtransferase activity
